# A2-type glycerophospholipase activity

Organism: Rattus norvegicus
Source: Gene Ontology annotations
Aspect: molecular function
Evidence codes: EXP inferred from experiment; IBA biological aspect of ancestor; IDA direct assay; IEA electronic annotation; ISO sequence orthology; ISS sequence or structural similarity; TAS traceable author statement

A glycerophospholipase activity that cleaves the fatty acid attached to the sn-2 position of the glycerol group of a glycerophospholipid. Substrates include phosphatidylcholine, phosphatidylethanolamine, choline plasmalogen and phosphatides.

Genes annotated directly (18):
- Lcat (lecithin cholesterol acyltransferase): enables, IDA PMID:9219904; IEA
- Oc90 (otoconin 90): enables, IEA; IBA
- Pla2g10 (phospholipase A2, group X): enables, IDA PMID:15781456; IEA; ISS; IBA; 1 more
- Pla2g12b (phospholipase A2, group XIIB): enables, IEA
- Pla2g1b (phospholipase A2 group IB): enables, IDA PMID:14998370; EXP PMID:17158102; IDA PMID:1918029; IEA; 2 more
- Pla2g2a (phospholipase A2 group IIA): enables, TAS PMID:12188923; EXP PMID:3356705; IEA; IBA; 1 more
- Pla2g2c (phospholipase A2, group IIC): enables, IEA; IBA
- Pla2g4a (phospholipase A2 group 4A): enables, TAS PMID:12051686; IDA PMID:8148815; IEA; ISS; 2 more
- Pla2g6 (phospholipase A2 group VI): enables, IDA PMID:18937505; IDA PMID:24648512; EXP PMID:9111008; TAS; 3 more
- Plaat1 (phospholipase A and acyltransferase 1): enables, IEA; ISS; IBA; ISO
- Plaat3 (phospholipase A and acyltransferase 3): enables, IDA PMID:19047760; IEA; IBA; ISO
- Plaat5 (phospholipase A and acyltransferase 5): enables, IEA; ISS; IBA; ISO
- Plb1 (phospholipase B1): enables, EXP PMID:11401559; IDA PMID:1716922; IDA PMID:9442064; IDA PMID:9442065; 2 more
- Pnpla2 (patatin like domain 2, triacylglycerol lipase): enables, IEA; ISS; ISO
- Pnpla4 (patatin like domain 4, phospholipase and triacylglycerol lipase): enables, ISO
- Pnpla8 (patatin like domain 8, phospholipase A2): enables, ISS; IBA; IEA; ISO
- Prdx6 (peroxiredoxin 6): enables, EXP PMID:17652308; EXP PMID:8999971; IEA; ISO
- Proca1 (protein interacting with cyclin A1): enables, IEA

Genes annotated directly: enables, IEA; IBA; ISO (7):
Abhd3 Pla2g15 Pla2g2f Pla2g4b Pla2g4d Pla2g4f Pla2g5

Genes annotated directly: enables, IEA; ISO (8):
Pla2g12a Pla2g2d Pla2g2e Pla2g3 Pla2g4c Pla2g4e Pla2g7 Pnpla3

Identifier: GO:0004623
Synonyms: phospholipase A2 activity
Parent terms: is a glycerophospholipase activity; is a carboxylic ester hydrolase activity
